Organism: Homo sapiens
Source: Enrichr library DisGeNET
Set type: genes associated with a disease
Resource: https://www.disgenet.org

Genes (35):
- KRT14 (keratin 14)
- SLC25A24 (solute carrier family 25 member 24)
- RECQL4 (RecQ like helicase 4)
- ALOXE3 (arachidonate epidermal lipoxygenase 3)
- LIPN (lipase family member N)
- ALOX12B (arachidonate 12-lipoxygenase, 12R type)
- ACAN (aggrecan)
- HGD (homogentisate 1,2-dioxygenase)
- NSDHL (NAD(P) dependent 3-beta-hydroxysteroid dehydrogenase NSDHL)
- KRT81 (keratin 81)
- KRT1 (keratin 1)
- KRT5 (keratin 5)
- PDE4D (phosphodiesterase 4D)
- DSG1 (desmoglein 1)
- PNPLA1 (patatin like domain 1, omega-hydroxyceramide transacylase)
- CERS3 (ceramide synthase 3)
- CARD9 (caspase recruitment domain family member 9)
- SULT2B1 (sulfotransferase family 2B member 1)
- TGM1 (transglutaminase 1)
- DSP (desmoplakin)
- PKP1 (plakophilin 1)
- FLT4 (fms related receptor tyrosine kinase 4)
- CDH3 (cadherin 3)
- PORCN (porcupine O-acyltransferase)
- KRT83 (keratin 83)
- DSG4 (desmoglein 4)
- CYP4F22 (cytochrome P450 family 4 subfamily F member 22)
- ABCA12 (ATP binding cassette subfamily A member 12)
- KRT86 (keratin 86)
- NIPAL4 (NIPA like domain containing 4)
- UBR1 (ubiquitin protein ligase E3 component n-recognin 1)
- PRKAR1A (protein kinase cAMP-dependent type I regulatory subunit alpha)
- SOX18 (SRY-box transcription factor 18)
- LMNA (lamin A/C)
- IRF6 (interferon regulatory factor 6)

Gene set: Nail abnormality
